microRNA set: NRARP
Species: Homo sapiens
Database: miEAA, miRTarBase mature

microRNAs (15):
- hsa-miR-125b-5p
- hsa-miR-193b-3p
- hsa-miR-25-5p
- hsa-miR-302c-5p
- hsa-miR-3140-5p
- hsa-miR-3143
- hsa-miR-3621
- hsa-miR-3680-3p
- hsa-miR-4467
- hsa-miR-4493
- hsa-miR-4678
- hsa-miR-4803
- hsa-miR-548m
- hsa-miR-605-3p
- hsa-miR-6126
